Organism: Caenorhabditis elegans
Source: Gene Ontology annotations
Aspect: molecular function
Evidence codes: IEA electronic annotation

Genes annotated directly (1):
- upp-1: enables, IEA

GO term: pyrimidine-nucleoside phosphorylase activity
Catalysis of the reaction: pyrimidine nucleoside + phosphate = pyrimidine + alpha-D-ribose 1-phosphate.
Identifier: GO:0016154
Parent terms: is a pentosyltransferase activity
Child terms with annotated genes: uridine phosphorylase activity (1); thymidine phosphorylase activity (1); deoxyuridine phosphorylase activity (1)
